Organism: Saccharomyces cerevisiae S288C
Source: Gene Ontology annotations
Aspect: molecular function
Evidence codes: IDA direct assay

Genes annotated directly (3):
- DBP2 (DEAD-box ATP-dependent RNA helicase DBP2): enables, IDA PMID:30855040
- MSS116 (ATP-dependent RNA helicase): enables, IDA PMID:30855040
- DED1 (DEAD-box ATP-dependent RNA helicase DED1): enables, IDA PMID:30855040

GO term: G-quadruplex RNA binding
Binding to a G-quadruplex RNA structure, in which groups of four guanines adopt a flat, cyclic hydrogen-bonding arrangement known as a guanine tetrad.
Identifier: GO:0002151
Synonyms: G quadruplex binding; G quartet RNA binding
Parent terms: is a RNA binding
